# lymph node medullary cord hyperplasia

Organism: Mus musculus
Source: Mouse Genome Informatics, Mammalian Phenotype annotations of single-gene genotypes

increase in the number of normal cells in normal arrangement in the lymph node medullary cord, typically resulting in increased size

Genes whose perturbation gives this phenotype (2):
- Cxcr2 (C-X-C motif chemokine receptor 2): Cxcr2<tm1Mwm>/Cxcr2<tm1Mwm> PMID:8036519
- Hr (Hr, lysine demethylase and nuclear receptor corepressor): Hr<USP>/Hr<USP> PMID:7640630

Identifier: MP:0011225
Synonyms: hyperplastic lymph node medullary cords
Parent terms: is a abnormal lymph node medullary cord morphology
